Organism: Macaca mulatta
Source: Gene Ontology annotations
Aspect: molecular function
Evidence codes: IEA electronic annotation

Genes annotated directly (1):
- SIRT4 (sirtuin 4): enables, IEA

GO term: NAD-dependent protein lipoamidase activity
Catalysis of the reaction: (R)-N6-lipoyl-L-lysyl-[protein] + H2O + NAD+ = 2''-O-lipoyl-ADP-D-ribose + L-lysyl-[protein] + nicotinamide.
Identifier: GO:0106419
Parent terms: is a acyltransferase activity, transferring groups other than amino-acyl groups
